GO term: D-amino-acid oxidase activity
Species: Drosophila melanogaster
Database: Gene Ontology annotations
Description: Catalysis of the reaction: a D-alpha-amino acid + H2O + O2 = a 2-oxocarboxylate + H2O2 + NH4+.
Identifier: GO:0003884
Parent terms: is a primary methylamine oxidase activity
Aspect: molecular function
Evidence codes: IBA biological aspect of ancestor; IEA electronic annotation; ISS sequence or structural similarity

Genes annotated directly (2):
- Daao1 (D-amino acid oxidase 1): enables, IEA; ISS; IBA
- Daao2 (D-amino acid oxidase 2): enables, IEA; ISS; IBA
